# RIS(WBbt:0005045)

Organism: Caenorhabditis elegans
Source: WormEnrichr library Anatomic Associations WormBase 2018
Set type: genes associated with an anatomical structure

Genes (28):
- syg-1 (Ig-like domain-containing protein;Synaptogenesis protein syg-1)
- nlr-1 (Neurexin like receptor 1)
- unc-47 (Vesicular GABA transporter)
- C10C6.7 (uncharacterized protein)
- efn-2 (Ephrin RBD domain-containing protein)
- tax-6 (Serine/threonine-protein phosphatase 2B catalytic subunit)
- aptf-1 (Transcription factor aptf-1)
- alr-1 (Homeobox ARX homolog alr-1)
- sng-1 (Synaptogyrin homolog 1)
- glr-1 (Glutamate receptor 1)
- cam-1 (Tyrosine-protein kinase receptor cam-1)
- dop-1 (Dopamine receptor 1)
- hst-3.1 (Sulfotransferase domain-containing protein)
- ins-10 (INSulin related)
- unc-46 (Lysosome-associated membrane glycoprotein 5)
- pdf-2 (Pigment dispersing factor homolog pdf-2)
- flp-11 (SPLDEEDFAPESPLQ-amide)
- pbo-5 (Proton-gated ion channel subunit pbo-5)
- nhr-67 (Nuclear hormone receptor family member nhr-67)
- unc-9 (Innexin;Innexin unc-9)
- zig-5 (Zwei Ig domain protein zig-5)
- ser-4 (G-protein coupled receptors family 1 profile domain-containing protein)
- inx-6 (Innexin-6)
- inx-7 (Innexin;Innexin-7)
- unc-25 (Glutamate decarboxylase;Glutamate decarboxylase 1)
- snf-11 (Transporter)
- lim-6 (LIM/homeobox protein lim-6)
- C15C8.4 (Alpha-2-macroglobulin RAP C-terminal domain-containing protein)
